negative regulation of defense response to bacterium (GO:1900425)
Mus musculus, miEAA, GO Annotations indirect mature

microRNAs (46):
mmu-miR-466q mmu-miR-17-5p mmu-miR-486a-5p mmu-miR-23a-5p mmu-miR-466d-5p mmu-miR-26a-5p mmu-miR-18a-5p mmu-miR-148a-3p mmu-miR-365-3p mmu-miR-216a-5p mmu-miR-301a-3p mmu-miR-1199-5p mmu-miR-410-3p mmu-miR-466m-5p mmu-miR-335-3p mmu-miR-466j mmu-miR-19b-3p mmu-miR-19a-3p mmu-miR-494-3p mmu-miR-144-3p mmu-miR-696 mmu-miR-21a-5p mmu-miR-1964-5p mmu-miR-466l-5p mmu-miR-214-3p
mmu-miR-669n mmu-miR-592-5p mmu-miR-369-3p mmu-miR-3473a mmu-miR-344e-3p mmu-miR-466n-5p mmu-miR-374b-5p mmu-miR-568 mmu-miR-687 mmu-miR-669m-5p mmu-miR-466k mmu-miR-466i-5p mmu-miR-205-5p mmu-miR-499-5p mmu-miR-152-3p mmu-miR-466h-5p mmu-miR-466f-5p mmu-miR-20a-5p mmu-miR-26b-5p mmu-miR-344d-3p mmu-miR-217-5p
